Phenotype: slow extinction of fear memory
Species: Rattus norvegicus
Database: Rat Genome Database, Mammalian Phenotype annotations
Description: impaired ability or inability to extinguish aversive memories associated with a traumatic incident
Identifier: MP:0012318
Parent terms: is a abnormal fear-related response

Genes whose perturbation gives this phenotype (1):
- Nr3c1 (nuclear receptor subfamily 3, group C, member 1): PMID:31329100
